APP (Homo sapiens): relations recorded in curated interaction databases (part 1 of 4)

APP interacts with A2M (IntAct/DIP/BioGRID) [PMID 9501253, 21163940]; AAK1 (BioGRID) [PMID 21832049]; AAMDC (IntAct/BioGRID) [PMID 21832049, 32814053]; AARS2 (IntAct/BioGRID) [PMID 28514442, 30664241, 33961781]; AATF (IntAct) [PMID 32814053]; ABCB1 (IntAct) [PMID 30664241]; ABCB7 (BioGRID) [PMID 21832049]; ABCF1 (BioGRID) [PMID 21244100, 21832049]; ABHD10 (BioGRID) [PMID 21832049]; ABHD11 (BioGRID) [PMID 21832049]; ABL1 (IntAct/HPRD) [PMID 11279131]; ABLIM1 (BioGRID) [PMID 21832049]; ABR (BioGRID) [PMID 21832049]; ABT1 (BioGRID) [PMID 21244100]; ACAA2 (BioGRID) [PMID 21832049]; ACAD10 (BioGRID) [PMID 21832049]; ACAD11 (BioGRID) [PMID 21832049]; ACADL (IntAct/BioGRID) [PMID 28514442, 33961781]; ACAN (IntAct) [PMID 32814053]; ACBD4 (BioGRID) [PMID 21832049]; ACBD6 (BioGRID) [PMID 21832049]; ACE2 (IntAct) [PMID 34360989]; ACHE (DIP/BioGRID/HPRD) [PMID 9325095, 12427014]; ACKR2 (BioGRID) [PMID 21832049]; ACLY (BioGRID) [PMID 21832049].
APP interacts with ACO1 (BioGRID) [PMID 21832049]; ACO2 (BioGRID) [PMID 21832049]; ACSBG1 (BioGRID) [PMID 21832049]; ACSL3 (BioGRID) [PMID 21832049]; ACSL4 (BioGRID) [PMID 21832049]; ACTB (IntAct/BioGRID/HPRD) [PMID 16049941, 32814053]; ACTL6B (BioGRID) [PMID 21832049]; ACTL7A (BioGRID) [PMID 21832049]; ACTL7B (BioGRID) [PMID 21832049]; ACTR1B (BioGRID) [PMID 21832049]; ACTR3 (IntAct) [PMID 32814053]; ACY1 (BioGRID) [PMID 21832049]; ACYP1 (BioGRID) [PMID 21832049]; ADAD2 (BioGRID) [PMID 21832049]; ADAM10 (IntAct) [PMID 20624979, 30538620, 32814053]; ADAM17 (IntAct) [PMID 9774383]; ADAM22 (BioGRID) [PMID 21244100]; ADAM9 (IntAct) [PMID 32814053]; ADAP2 (BioGRID) [PMID 21832049]; ADARB1 (BioGRID) [PMID 21244100, 21832049]; ADAT2 (BioGRID) [PMID 21832049]; ADCYAP1 (IntAct) [PMID 32814053]; ADCYAP1R1 (IntAct) [PMID 32814053]; ADD2 (BioGRID) [PMID 21832049]; ADH4 (BioGRID) [PMID 21832049].
APP interacts with ADH5 (BioGRID) [PMID 21832049]; ADI1 (BioGRID) [PMID 21832049]; ADIPOQ (BIND); ADRM1 (BioGRID) [PMID 21832049]; AEBP2 (BioGRID) [PMID 21244100, 21832049]; AFAP1L2 (BioGRID) [PMID 21832049]; AFG3L2 (BioGRID) [PMID 21832049]; AGAP1 (BioGRID) [PMID 21832049]; AGER (IntAct/BioGRID) [PMID 21832049, 32814053]; AGFG1 (BioGRID) [PMID 21832049]; AGFG2 (BioGRID) [PMID 21832049]; AGK (IntAct) [PMID 30664241]; AGO1 (BioGRID) [PMID 21244100]; AGO4 (BioGRID) [PMID 21244100, 21832049]; AGPAT3 (BioGRID) [PMID 21832049]; AGR2 (BioGRID) [PMID 21832049]; AHDC1 (BioGRID) [PMID 21832049]; AHSA1 (BioGRID) [PMID 21832049]; AICDA (BioGRID) [PMID 21244100, 21832049]; AIDA (BioGRID) [PMID 21832049]; AIFM1 (IntAct) [PMID 30664241]; AIFM3 (BioGRID) [PMID 21244100, 21832049]; AIMP1 (BioGRID) [PMID 21832049]; AIMP2 (IntAct/BioGRID) [PMID 21832049, 32814053]; AK1 (BioGRID) [PMID 21832049].
APP interacts with AK4 (BioGRID) [PMID 21832049]; AKAP1 (BioGRID) [PMID 21832049, 34079125]; AKAP13 (BioGRID) [PMID 21244100]; AKNAD1 (BioGRID) [PMID 21832049]; AKT1 (BioGRID) [PMID 21832049]; AKT2 (BioGRID) [PMID 21832049]; ALB (BioGRID) [PMID 21832049, 22528093]; ALDH2 (BioGRID) [PMID 21832049]; ALDH4A1 (BioGRID) [PMID 21832049]; ALDH7A1 (BioGRID) [PMID 21832049]; ALDH8A1 (BioGRID) [PMID 21832049]; ALDOB (BioGRID) [PMID 21832049]; ALKBH7 (BioGRID) [PMID 21832049]; ALKBH8 (BioGRID) [PMID 21244100]; ALOX5 (BioGRID) [PMID 21832049]; AMOT (BioGRID) [PMID 21832049]; ANGPTL7 (BioGRID) [PMID 21832049]; ANKRA2 (BioGRID) [PMID 21832049]; ANKRD13D (BioGRID) [PMID 21832049]; ANKRD36BP1 (BioGRID) [PMID 21832049]; ANKRD39 (BioGRID) [PMID 21832049]; ANKRD45 (BioGRID) [PMID 21832049]; ANKRD50 (BioGRID) [PMID 21832049]; ANKS1B (IntAct/BioGRID) [PMID 21832049, 31413325, 35914814]; ANKS4B (BioGRID) [PMID 21832049].
APP interacts with ANKS6 (BioGRID) [PMID 21244100, 21832049]; ANKZF1 (BioGRID) [PMID 21244100, 21832049]; ANP32B (BioGRID) [PMID 21832049]; ANXA2 (BioGRID) [PMID 21832049]; ANXA5 (BioGRID) [PMID 21832049]; ANXA8 (BioGRID) [PMID 21832049]; ANXA9 (BioGRID) [PMID 21832049]; AOC2 (BioGRID) [PMID 21832049]; AP1M2 (IntAct/BioGRID) [PMID 21163940]; AP2A2 (BioGRID) [PMID 21832049]; AP2B1 (IntAct) [PMID 32814053]; AP4S1 (BioGRID) [PMID 21832049]; APBA1 (BIND/IntAct/BioGRID/HPRD) [PMID 8887653, 9321393, 12196555, 12849748, 16458391, 17428983 and 3 more]; APBA2 (IntAct/BioGRID/HPRD) [PMID 9890987, 12196555, 12780348, 12972431, 29578633, 31413325]; APBA3 (BIND/IntAct/BioGRID/HPRD) [PMID 10049767, 12196555, 28514442, 32814053, 33961781]; APBB1 (IntAct/BioGRID/HPRD) [PMID 8855266, 8887653, 9045663, 9461550, 9837937, 10081969 and 21 more]; APBB2 (IntAct/BioGRID/HPRD) [PMID 8855266, 14527950, 26186194, 28514442, 30664241, 31413325 and 3 more]; APBB3 (IntAct/BioGRID/HPRD) [PMID 9461550, 10081969, 12153398, 14527950, 20205790, 28514442 and 4 more]; APCS (IntAct/BioGRID) [PMID 22528093, 32814053]; APEX1 (BioGRID) [PMID 21832049, 28986522]; APEX2 (BioGRID) [PMID 21832049]; APH1A (IntAct) [PMID 32814053]; APH1B (IntAct) [PMID 32814053]; APLF (BioGRID) [PMID 21832049]; APLP1 (IntAct/DIP) [PMID 16193067, 17709753].
APP interacts with APLP2 (IntAct/DIP) [PMID 16193067, 17709753, 32814053]; APOA1 (IntAct/BioGRID) [PMID 7802646, 9855622, 11297421, 21832049, 32814053]; APOA4 (BioGRID) [PMID 22528093]; APOBEC3G (BioGRID) [PMID 21832049]; APOBEC3H (BioGRID) [PMID 21244100]; APOE (IntAct/DIP/BioGRID/HPRD) [PMID 10428074, 10559559, 10842709, 22528093, 26213366, 29950521]; APPBP2 (IntAct/BioGRID/HPRD) [PMID 9843960, 19570594, 32814053]; APRT (BioGRID) [PMID 21832049]; ARAP1 (BioGRID) [PMID 21832049]; ARCN1 (BioGRID) [PMID 21832049]; AREG (BioGRID) [PMID 21832049]; ARF3 (IntAct) [PMID 32814053]; ARF5 (IntAct/BioGRID) [PMID 25959826]; ARF6 (BioGRID) [PMID 21832049]; ARFGAP1 (BioGRID) [PMID 21832049]; ARFGAP3 (BioGRID) [PMID 21832049]; ARFIP2 (BioGRID) [PMID 21832049]; ARGLU1 (BioGRID) [PMID 21832049]; ARHGAP15 (BioGRID) [PMID 21244100]; ARHGAP17 (BioGRID) [PMID 21832049]; ARHGAP24 (BioGRID) [PMID 21832049]; ARHGAP9 (BioGRID) [PMID 21832049]; ARHGDIB (BioGRID) [PMID 21832049]; ARHGEF40 (BioGRID) [PMID 21832049]; ARHGEF5 (BioGRID) [PMID 21832049].
APP interacts with ARID3A (BioGRID) [PMID 21832049]; ARID3B (BioGRID) [PMID 21832049]; ARL16 (IntAct) [PMID 32814053]; ARL2 (IntAct/BioGRID) [PMID 25959826]; ARL4C (BioGRID) [PMID 21832049]; ARL4D (BioGRID) [PMID 21244100, 21832049]; ARL5A (BioGRID) [PMID 21832049]; ARL6IP6 (BioGRID) [PMID 21832049]; ARL8B (BioGRID) [PMID 21832049]; ARMC1 (BioGRID) [PMID 21832049]; ARMC7 (BioGRID) [PMID 21832049]; ARMC9 (BioGRID) [PMID 21832049]; ARMCX3 (BioGRID) [PMID 21832049]; ARNT2 (BioGRID) [PMID 21832049]; ARPC1B (BioGRID) [PMID 21832049]; ARPC4 (BIND); ARPP19 (IntAct/BioGRID) [PMID 21832049, 32814053]; ARRB1 (IntAct) [PMID 24069330]; ARRDC1 (BioGRID) [PMID 21832049]; ART4 (BioGRID) [PMID 21832049]; ASB6 (BioGRID) [PMID 21832049]; ASCL3 (BioGRID) [PMID 21832049]; ASGR1 (BioGRID) [PMID 21832049]; ASH1L (IntAct) [PMID 31413325, 35914814]; ASMTL (BioGRID) [PMID 21832049].
APP interacts with ASPH (BioGRID) [PMID 21832049]; ASPSCR1 (BioGRID) [PMID 21832049]; ASS1 (BioGRID) [PMID 21832049]; ASXL1 (BioGRID) [PMID 21832049]; ASXL2 (BioGRID) [PMID 21832049]; ATAT1 (BioGRID) [PMID 21244100, 21832049]; ATCAY (BioGRID) [PMID 21832049]; ATF2 (BioGRID) [PMID 21832049]; ATF4 (BioGRID) [PMID 21832049]; ATF6 (BioGRID) [PMID 21832049]; ATG12 (BioGRID) [PMID 21832049]; ATG13 (BioGRID) [PMID 21832049]; ATG16L1 (BioGRID) [PMID 21832049]; ATG7 (BioGRID) [PMID 21832049]; ATL3 (BioGRID) [PMID 21832049]; ATOSB (BioGRID) [PMID 21832049]; ATP1A1 (IntAct) [PMID 30664241]; ATP1B1 (IntAct) [PMID 32814053]; ATP2A1 (BioGRID) [PMID 34079125]; ATP2A2 (IntAct) [PMID 30664241]; ATP5F1A (IntAct/BioGRID) [PMID 21832049, 30664241]; ATP5F1C (IntAct/BioGRID) [PMID 21244100, 21832049, 30664241]; ATP5MF (IntAct) [PMID 30664241]; ATP5PD (BioGRID) [PMID 21832049]; ATP5PO (BioGRID) [PMID 21244100].
APP interacts with ATP6V1E1 (BioGRID) [PMID 21832049]; ATP6V1G1 (BioGRID) [PMID 21832049]; ATPAF2 (BioGRID) [PMID 21832049]; ATRAID (BioGRID) [PMID 21832049]; ATXN1 (IntAct) [PMID 32814053]; ATXN10 (IntAct) [PMID 30664241]; ATXN3 (BioGRID) [PMID 21832049]; ATXN7L3 (BioGRID) [PMID 21244100]; AURKA (BioGRID) [PMID 21244100, 21832049]; AURKB (BioGRID) [PMID 21832049]; AVPI1 (BioGRID) [PMID 21244100, 21832049]; B3GAT1 (BioGRID) [PMID 34079125]; BACE1 (IntAct/BioGRID/HPRD) [PMID 10531052, 10677483, 12901838, 16407538, 19251705, 22801501 and 4 more]; BACE2 (IntAct/HPRD) [PMID 10605825, 32814053]; BAD (IntAct) [PMID 32814053]; BAG6 (IntAct/BioGRID) [PMID 31904842, 32814053, 35542047]; BAGE2 (BioGRID) [PMID 33961781]; BAIAP2 (BioGRID) [PMID 21832049]; BBX (BioGRID) [PMID 21244100, 21832049]; BCAN (IntAct) [PMID 32814053]; BCAP31 (IntAct/BioGRID/HPRD) [PMID 12529377, 32814053]; BCAR1 (BioGRID) [PMID 33001583]; BCAR3 (BioGRID) [PMID 21832049]; BCAT2 (BioGRID) [PMID 21832049]; BCKDK (BioGRID) [PMID 21832049].
APP interacts with BCL11A (BioGRID) [PMID 21832049]; BCL2 (IntAct) [PMID 32814053]; BCL2A1 (BioGRID) [PMID 21832049]; BCL2L11 (BioGRID) [PMID 21832049]; BCL2L13 (BioGRID) [PMID 21832049]; BCL7C (BioGRID) [PMID 21832049]; BDH1 (BioGRID) [PMID 21832049]; BDNF (IntAct/BioGRID) [PMID 21832049, 32814053]; BEGAIN (BioGRID) [PMID 21832049]; BEND2 (BioGRID) [PMID 21832049]; BEND5 (BioGRID) [PMID 21832049]; BET1 (IntAct/BioGRID) [PMID 29568061]; BET1L (BioGRID) [PMID 21832049]; BGN (BioGRID/HPRD) [PMID 7793988, 19542224]; BHMT2 (BioGRID) [PMID 21832049]; BIK (BioGRID) [PMID 21832049]; BIN1 (BioGRID) [PMID 21832049]; BIN3-IT1 (BioGRID) [PMID 21832049]; BIRC5 (IntAct) [PMID 32814053]; BLMH (IntAct/BioGRID/HPRD) [PMID 10973933, 11350084, 32814053]; BLOC1S1 (BioGRID) [PMID 21832049]; BLOC1S2 (BioGRID) [PMID 21832049]; BLOC1S5 (BioGRID) [PMID 21832049]; BLOC1S6 (BioGRID) [PMID 21832049]; BMPR1B (BioGRID) [PMID 21832049].
APP interacts with BMX (BioGRID) [PMID 21832049]; BNIP1 (BioGRID) [PMID 21832049]; BOD1 (BioGRID) [PMID 21832049]; BOLA1 (BioGRID) [PMID 21832049]; BRD1 (BioGRID) [PMID 31753913]; BRD3 (BioGRID) [PMID 21832049]; BRF1 (BioGRID) [PMID 21832049]; BRME1 (BioGRID) [PMID 21832049]; BRMS1 (BioGRID) [PMID 21832049]; BRWD1 (BioGRID) [PMID 21832049]; BSG (IntAct) [PMID 29423001]; BSND (BioGRID) [PMID 21832049]; BTF3 (BioGRID) [PMID 21832049]; BTK (BioGRID) [PMID 21832049]; BUD31 (BioGRID) [PMID 21832049]; BYSL (BioGRID) [PMID 21832049]; C10orf88 (BioGRID) [PMID 21832049]; C11orf52 (BioGRID) [PMID 21832049]; C11orf54 (BioGRID) [PMID 21832049]; C11orf71 (BioGRID) [PMID 21832049]; C14orf93 (BioGRID) [PMID 21832049]; C15orf39 (BioGRID) [PMID 21832049]; C16orf78 (BioGRID) [PMID 21244100]; C18orf21 (BioGRID) [PMID 21832049]; C19orf12 (BioGRID) [PMID 21832049].
APP interacts with C19orf18 (BioGRID) [PMID 21832049]; C19orf33 (BioGRID) [PMID 21832049]; C1D (BioGRID) [PMID 21832049]; C1orf105 (BioGRID) [PMID 21832049]; C1orf115 (BioGRID) [PMID 21832049]; C1orf116 (BioGRID) [PMID 21244100]; C1orf131 (BioGRID) [PMID 21244100, 21832049]; C1orf174 (BioGRID) [PMID 21832049]; C1orf35 (BioGRID) [PMID 21244100, 21832049]; C1orf87 (BioGRID) [PMID 21244100, 21832049]; C22orf46P (BioGRID) [PMID 21832049]; C2orf49 (BioGRID) [PMID 21832049]; C3orf20 (BioGRID) [PMID 21832049]; C3orf33 (BioGRID) [PMID 21832049]; C3orf36 (BioGRID) [PMID 21832049]; C3orf62 (BioGRID) [PMID 21832049]; C4A (IntAct/BioGRID) [PMID 25959826]; C4B (BioGRID) [PMID 25959826]; C4B_2 (BioGRID) [PMID 25959826]; C4orf46 (BioGRID) [PMID 21832049]; C5orf15 (BioGRID) [PMID 21832049]; C6orf118 (BioGRID) [PMID 21832049]; C7orf50 (BioGRID) [PMID 21244100, 21832049]; C8orf33 (BioGRID) [PMID 21244100, 21832049]; C9orf43 (BioGRID) [PMID 21244100, 21832049].
APP interacts with C9orf72 (BioGRID) [PMID 21832049]; C9orf78 (BioGRID) [PMID 21832049]; CA9 (BioGRID) [PMID 28692057]; CAAP1 (BioGRID) [PMID 21832049]; CACNB1 (BioGRID) [PMID 21832049]; CACNG2 (BioGRID) [PMID 21832049]; CACNG3 (BioGRID) [PMID 21832049]; CAD (IntAct) [PMID 30664241]; CALCOCO1 (BioGRID) [PMID 21832049]; CALHM1 (IntAct) [PMID 32814053]; CALM1 (IntAct) [PMID 32814053]; CALM2 (IntAct) [PMID 32814053]; CALM3 (IntAct) [PMID 32814053]; CALR (IntAct/BioGRID/HPRD) [PMID 11378243, 15896298, 25241761, 32814053]; CALU (IntAct) [PMID 32814053]; CAMK1 (BioGRID) [PMID 21832049]; CAMK1D (BioGRID) [PMID 21832049]; CAMK2A (IntAct) [PMID 32814053]; CAMKK1 (BioGRID) [PMID 21832049]; CAMKK2 (BioGRID) [PMID 21244100, 21832049]; CAMKMT (BioGRID) [PMID 21832049]; CAMKV (BioGRID) [PMID 21832049]; CANX (IntAct/BioGRID) [PMID 30664241, 31536960, 32814053, 35271311]; CAPN1 (IntAct) [PMID 32814053]; CAPNS2 (BioGRID) [PMID 21832049].
APP interacts with CAPRIN1 (BioGRID) [PMID 21832049]; CAPSL (BioGRID) [PMID 21832049]; CARF (BioGRID) [PMID 21244100, 21832049]; CARNMT1 (BioGRID) [PMID 21244100, 21832049]; CARS1 (BioGRID) [PMID 21832049]; CASK (IntAct) [PMID 12196555]; CASP1 (IntAct) [PMID 32814053]; CASP3 (IntAct/BioGRID/HPRD) [PMID 8943232, 25241761, 32814053]; CASP4 (BioGRID/HPRD) [PMID 15123740, 21832049]; CASP6 (IntAct/BioGRID/HPRD) [PMID 10438520, 25241761]; CASP8 (IntAct/HPRD) [PMID 10911620, 32814053]; CASZ1 (BioGRID) [PMID 21832049]; CAT (IntAct/BioGRID) [PMID 10567208, 21832049]; CATIP (BioGRID) [PMID 21832049]; CAV1 (IntAct/BioGRID/HPRD) [PMID 9553108, 32814053]; CAVIN4 (BioGRID) [PMID 21832049]; CBFA2T2 (BioGRID) [PMID 21832049]; CBFB (IntAct) [PMID 20195357]; CBLN4 (BioGRID) [PMID 33961781]; CBX1 (IntAct) [PMID 32814053]; CBX6 (IntAct/BioGRID) [PMID 28514442, 33961781]; CCDC106 (BioGRID) [PMID 21832049]; CCDC107 (BioGRID) [PMID 21832049]; CCDC115 (BioGRID) [PMID 21832049]; CCDC14 (BIND/BioGRID) [PMID 21832049].
APP interacts with CCDC144NL (BioGRID) [PMID 21832049]; CCDC149 (BioGRID) [PMID 21832049]; CCDC15 (BioGRID) [PMID 21832049]; CCDC190 (BioGRID) [PMID 21244100, 21832049]; CCDC28B (BioGRID) [PMID 21244100, 21832049]; CCDC33 (BioGRID) [PMID 21244100, 21832049]; CCDC40 (BioGRID) [PMID 21832049]; CCDC59 (BioGRID) [PMID 21244100, 21832049]; CCDC6 (BioGRID) [PMID 32062451]; CCDC60 (BioGRID) [PMID 21244100, 21832049]; CCDC88C (BioGRID) [PMID 21832049]; CCHCR1 (IntAct/BioGRID) [PMID 25959826]; CCIN (BioGRID) [PMID 21832049]; CCL13 (BioGRID) [PMID 21832049]; CCL26 (BioGRID) [PMID 21832049]; CCNB1IP1 (BioGRID) [PMID 21832049]; CCNB3 (BioGRID) [PMID 21832049]; CCND3 (BioGRID) [PMID 21832049]; CCNE2 (BioGRID) [PMID 21832049]; CCNG1 (BioGRID) [PMID 21832049]; CCNL1 (BioGRID) [PMID 21832049]; CCR2 (IntAct/BioGRID) [PMID 28298427]; CCSER2 (BioGRID) [PMID 21832049]; CCT6A (IntAct) [PMID 32814053]; CCT7 (BioGRID) [PMID 21832049].
APP interacts with CCT8 (BioGRID) [PMID 21832049]; CCZ1 (BioGRID) [PMID 21832049]; CCZ1B (BioGRID) [PMID 21832049]; CD300LB (BioGRID) [PMID 21832049]; CD300LF (BioGRID) [PMID 21832049]; CD36 (IntAct/BioGRID) [PMID 21832049, 32814053]; CD47 (IntAct) [PMID 32814053]; CD58 (BioGRID) [PMID 21832049]; CD74 (BioGRID) [PMID 21832049]; CDC20 (BioGRID) [PMID 21244100, 21832049]; CDC25A (BioGRID) [PMID 21832049]; CDC37 (IntAct/BioGRID) [PMID 21163940]; CDC42EP4 (BioGRID) [PMID 21832049]; CDC7 (BioGRID) [PMID 21832049]; CDCA3 (BioGRID) [PMID 21832049]; CDCA7 (BioGRID) [PMID 21244100, 21832049]; CDIPT (BioGRID) [PMID 21832049]; CDK1 (IntAct) [PMID 32814053]; CDK16 (BioGRID) [PMID 21832049]; CDK17 (BioGRID) [PMID 21244100, 21832049]; CDK18 (BioGRID) [PMID 21832049]; CDK2AP2 (BioGRID) [PMID 21832049]; CDK3 (BioGRID) [PMID 21832049]; CDK4 (BioGRID) [PMID 21832049]; CDK5 (IntAct/BioGRID/HPRD) [PMID 8764598, 21832049, 32814053].
APP interacts with CDK5R1 (BioGRID) [PMID 21832049]; CDK7 (BioGRID) [PMID 21832049]; CDKL2 (BioGRID) [PMID 21832049]; CDKL3 (BioGRID) [PMID 21244100, 21832049]; CDKN1A (BioGRID) [PMID 21832049]; CDKN2B (BioGRID) [PMID 21832049]; CDKN2C (IntAct) [PMID 32814053]; CDKN2D (BioGRID) [PMID 21832049]; CDPF1 (BioGRID) [PMID 21832049]; CEACAM6 (BioGRID) [PMID 21832049]; CELF1 (BioGRID) [PMID 21832049]; CELF2 (BioGRID) [PMID 21244100, 21832049]; CELF4 (BioGRID) [PMID 21832049]; CENPB (BioGRID) [PMID 21832049]; CENPI (BioGRID) [PMID 21832049]; CENPQ (BioGRID) [PMID 21832049]; CENPS (BioGRID) [PMID 21832049]; CENPT (BioGRID) [PMID 21832049]; CEP250 (BioGRID) [PMID 21832049]; CEP350 (IntAct) [PMID 31413325, 35914814]; CEP57 (BioGRID) [PMID 21832049]; CERK (BioGRID) [PMID 21832049]; CES2 (IntAct/BioGRID) [PMID 28514442, 33961781]; CES3 (IntAct/BioGRID) [PMID 28514442, 33961781]; CFAP298 (BioGRID) [PMID 21832049].
APP interacts with CFAP299 (BioGRID) [PMID 21832049]; CFAP53 (BioGRID) [PMID 21832049]; CFAP58 (BioGRID) [PMID 21244100, 21832049]; CFC1 (BioGRID) [PMID 33961781]; CFDP1 (BioGRID) [PMID 21832049]; CFHR2 (BioGRID) [PMID 21832049]; CFL1 (BioGRID) [PMID 21163940]; CFTR (IntAct) [PMID 36012204]; CGB3 (BioGRID) [PMID 21832049]; CGB5 (BioGRID) [PMID 21832049]; CGB8 (BioGRID) [PMID 21832049]; CHAC2 (BioGRID) [PMID 21832049]; CHAF1B (BioGRID) [PMID 21832049]; CHCHD6 (BioGRID) [PMID 21832049]; CHD9 (IntAct) [PMID 31413325, 35914814]; CHEK1 (BioGRID) [PMID 21832049]; CHEK2 (BioGRID) [PMID 21832049]; CHGB (BioGRID) [PMID 21832049]; CHID1 (BioGRID) [PMID 21832049]; CHKA (BioGRID) [PMID 21832049]; CHMP3 (BioGRID) [PMID 21832049]; CHMP4B (BioGRID) [PMID 31586073]; CHRAC1 (BioGRID) [PMID 21832049]; CHRNA4 (IntAct) [PMID 32814053]; CHRNA7 (IntAct/HPRD) [PMID 10681545, 32814053].
APP interacts with CHST8 (BioGRID) [PMID 33961781]; CHTOP (IntAct/BioGRID) [PMID 21832049, 25959826]; CHURC1 (BioGRID) [PMID 21832049]; CIAO1 (BioGRID) [PMID 21832049, 34569959]; CIAO3 (BioGRID) [PMID 21832049]; CIART (BioGRID) [PMID 21832049]; CILK1 (BioGRID) [PMID 21244100, 21832049]; CINP (BioGRID) [PMID 21832049]; CIRBP (BioGRID) [PMID 21832049]; CISD2 (BioGRID) [PMID 21832049]; CKAP2 (IntAct/BioGRID) [PMID 28514442, 33961781]; CLASP2 (BIND); CLASRP (BioGRID) [PMID 21832049]; CLDN16 (BioGRID) [PMID 21832049]; CLDN20 (BioGRID) [PMID 21832049]; CLDN3 (BioGRID) [PMID 21832049]; CLEC12A (IntAct/BioGRID) [PMID 28514442, 33961781]; CLEC2B (BioGRID) [PMID 21832049, 33961781]; CLEC3B (BioGRID) [PMID 21832049]; CLEC4D (BioGRID) [PMID 34709727]; CLEC4E (BioGRID) [PMID 34709727]; CLIC3 (BioGRID) [PMID 21832049]; CLIP4 (BioGRID) [PMID 21244100, 21832049]; CLK3 (BioGRID) [PMID 21832049]; CLP1 (BioGRID) [PMID 21832049].
APP interacts with CLPP (IntAct) [PMID 32814053]; CLSTN1 (IntAct/BioGRID) [PMID 12972431, 15037614, 32814053]; CLTCL1 (BioGRID) [PMID 33961781]; CLU (IntAct/BioGRID/HPRD) [PMID 7802646, 8328966, 8752142, 9228033, 22528093, 23805218 and 3 more]; CLUAP1 (BioGRID) [PMID 21832049]; CMAS (BioGRID) [PMID 21832049]; CMTM2 (BioGRID) [PMID 21244100, 21832049]; CMTM3 (BioGRID) [PMID 21832049]; CNDP1 (BioGRID) [PMID 21832049]; CNOT7 (BioGRID) [PMID 21832049]; CNPY2 (BioGRID) [PMID 21832049]; CNTF (IntAct) [PMID 32814053]; CNTN2 (IntAct) [PMID 32814053]; CNTN3 (IntAct) [PMID 18272596]; CNTN4 (IntAct) [PMID 18272596]; COA5 (BioGRID) [PMID 21832049]; COASY (BioGRID) [PMID 21832049]; COIL (BioGRID) [PMID 21832049]; COL11A1 (BioGRID) [PMID 19542224]; COL14A1 (BioGRID) [PMID 21832049]; COL18A1 (IntAct/BioGRID) [PMID 19542224, 28514442]; COL1A2 (HPRD) [PMID 7688497]; COL22A1 (IntAct/BioGRID) [PMID 25959826]; COL25A1 (BioGRID/HPRD) [PMID 11927537, 15522881]; COL26A1 (IntAct) [PMID 32814053].
APP interacts with COL4A1 (HPRD) [PMID 9136074]; COL4A2 (HPRD) [PMID 9136074]; COL4A3 (HPRD) [PMID 9136074]; COL4A5 (IntAct/HPRD) [PMID 9136074, 32814053]; COL4A6 (IntAct/BioGRID/HPRD) [PMID 9136074, 21832049, 32814053]; COLEC12 (BioGRID) [PMID 21832049]; COMMD2 (BioGRID) [PMID 21832049]; COMT (IntAct/BioGRID) [PMID 25959826]; COPA (IntAct) [PMID 30664241]; COPB1 (IntAct/BioGRID) [PMID 21832049, 30664241]; COPS5 (IntAct/BioGRID) [PMID 21832049, 23926111, 31413325, 35914814]; COPS7B (BioGRID) [PMID 21832049]; COPZ1 (BioGRID) [PMID 21832049]; COQ6 (BioGRID) [PMID 21832049]; CORO1A (IntAct) [PMID 32814053]; COX15 (IntAct/BioGRID) [PMID 25959826]; COX4I1 (BioGRID) [PMID 21832049]; COX4I2 (BioGRID) [PMID 21832049]; COX5A (IntAct) [PMID 32814053]; COX5B (IntAct/BioGRID) [PMID 25959826]; COX6A2 (BioGRID) [PMID 21832049]; CPB1 (IntAct) [PMID 32814053]; CPEB1 (BioGRID) [PMID 21244100, 21832049]; CPED1 (BioGRID) [PMID 21244100]; CPLX2 (BioGRID) [PMID 21832049].
APP interacts with CPT1A (IntAct) [PMID 30664241]; CRACR2B (BioGRID) [PMID 21832049]; CRADD (BioGRID) [PMID 21832049]; CRBN (BioGRID) [PMID 31983437, 36375252]; CREBBP (BioGRID) [PMID 32238831]; CRHR2 (BioGRID) [PMID 21832049]; CRIP2 (BioGRID) [PMID 21832049]; CRYAB (IntAct/BioGRID/HPRD) [PMID 16049941, 16053447, 17046756, 21961594, 23106396, 26458046 and 1 more]; CSAG1 (BioGRID) [PMID 21832049]; CSE1L (IntAct) [PMID 30664241]; CSNK1D (IntAct/BioGRID) [PMID 21244100, 21832049, 32814053]; CSNK1E (BioGRID) [PMID 21244100, 21832049]; CSNK1G1 (BioGRID) [PMID 21244100, 21832049]; CSNK1G2 (BioGRID) [PMID 21832049]; CSNK2A1 (IntAct/BioGRID) [PMID 21832049, 32814053]; CSRP1 (BioGRID) [PMID 21832049]; CST1 (BioGRID) [PMID 36369321]; CST2 (BioGRID) [PMID 21832049]; CST3 (IntAct) [PMID 32814053]; CSTF2 (BioGRID) [PMID 21832049]; CTBP2 (BioGRID) [PMID 21832049]; CTCF (IntAct/HPRD) [PMID 12099698, 32814053]; CTDSPL (BIND); CTF1 (BioGRID) [PMID 21832049]; CTNNA1 (BioGRID) [PMID 21244100, 21832049].
APP interacts with CTNNB1 (BioGRID) [PMID 21832049]; CTNND1 (BioGRID) [PMID 21244100, 21832049]; CTRB1 (BIND); CTSB (BioGRID) [PMID 21832049]; CTSD (IntAct/HPRD) [PMID 10605825, 17112520]; CTSL (BioGRID) [PMID 34709727]; CUL3 (BioGRID) [PMID 21244100, 21832049, 35563538]; CUL4B (BioGRID) [PMID 21832049]; CUL7 (BioGRID) [PMID 24711643]; CWC15 (BioGRID) [PMID 21832049]; CWF19L2 (BioGRID) [PMID 21832049]; CXCL14 (BioGRID) [PMID 21832049]; CXCL16 (BioGRID) [PMID 21832049]; CXXC4 (BioGRID) [PMID 21832049]; CYB561D2 (BioGRID) [PMID 21832049]; CYB5B (BioGRID) [PMID 21832049]; CYCS (IntAct) [PMID 32814053]; CYP20A1 (BioGRID) [PMID 21832049]; DAB1 (IntAct/BioGRID/HPRD) [PMID 10460257, 21832049, 32814053]; DAB2 (IntAct/BioGRID) [PMID 11247302, 32814053]; DAPK2 (BioGRID) [PMID 21832049]; DBH (IntAct) [PMID 30664241]; DCAF7 (BioGRID) [PMID 21832049]; DCDC2 (BioGRID) [PMID 21832049]; DCLK1 (BioGRID) [PMID 21832049].
APP interacts with DCTN1 (IntAct) [PMID 32814053]; DCTN2 (IntAct) [PMID 32814053]; DCTN6 (BioGRID) [PMID 21832049]; DCTPP1 (BioGRID) [PMID 21832049]; DCUN1D2 (BioGRID) [PMID 21832049]; DCX (BioGRID) [PMID 21832049]; DCXR (BioGRID) [PMID 21832049]; DDHD2 (BioGRID) [PMID 21832049]; DDOST (IntAct) [PMID 30664241]; DDRGK1 (BioGRID) [PMID 21832049]; DDX1 (BioGRID) [PMID 21832049]; DDX10 (BioGRID) [PMID 21244100, 21832049]; DDX17 (BioGRID) [PMID 21832049]; DDX18 (BioGRID) [PMID 21244100, 21832049]; DDX19B (BioGRID) [PMID 21832049]; DDX20 (BioGRID) [PMID 21244100, 21832049]; DDX21 (IntAct) [PMID 30664241]; DDX42 (BioGRID) [PMID 21832049]; DDX43 (BioGRID) [PMID 21244100, 21832049]; DDX47 (BioGRID) [PMID 21832049]; DDX49 (BioGRID) [PMID 21244100]; DDX54 (BioGRID) [PMID 21244100, 21832049]; DDX55 (BioGRID) [PMID 21244100, 21832049]; DECR1 (BioGRID) [PMID 21832049]; DECR2 (BioGRID) [PMID 21832049].
APP interacts with DEDD (BioGRID) [PMID 21244100, 21832049]; DEF6 (BioGRID) [PMID 21832049]; DEFA6 (BioGRID) [PMID 21832049]; DENND1C (BioGRID) [PMID 21832049]; DENND6B (BioGRID) [PMID 21832049]; DEPTOR (BioGRID) [PMID 21832049]; DERL1 (BioGRID) [PMID 21832049]; DFFB (BioGRID) [PMID 21832049]; DGCR6 (BioGRID) [PMID 21832049]; DGCR8 (BioGRID) [PMID 21832049]; DGLUCY (BioGRID) [PMID 21832049]; DGUOK (BioGRID) [PMID 21832049]; DHCR24 (IntAct/BioGRID) [PMID 25959826]; DHRS7B (BioGRID) [PMID 21832049]; DHRSX (BioGRID) [PMID 21832049]; DHX16 (BioGRID) [PMID 21832049]; DHX58 (BioGRID) [PMID 21244100, 21832049]; DIDO1 (BioGRID) [PMID 21832049]; DIMT1 (BioGRID) [PMID 21832049]; DIO3 (BioGRID) [PMID 21832049]; DIRAS1 (BioGRID) [PMID 21832049]; DIXDC1 (BioGRID) [PMID 21832049]; DLG4 (IntAct) [PMID 20573181]; DLGAP1-AS2 (BioGRID) [PMID 21832049]; DLGAP5 (BioGRID) [PMID 21244100, 21832049].
APP interacts with DLK2 (BioGRID) [PMID 21832049]; DMAC1 (BioGRID) [PMID 21832049]; DMD (BioGRID) [PMID 21832049]; DMKN (BioGRID) [PMID 21832049]; DMTN (BioGRID) [PMID 21832049]; DNAAF2 (BioGRID) [PMID 21832049]; DNAH1 (IntAct) [PMID 16049941]; DNAH14 (BioGRID) [PMID 21832049]; DNAJA1 (IntAct/BioGRID) [PMID 30664241, 35373908]; DNAJB1 (BioGRID) [PMID 21832049]; DNAJB12 (IntAct/BioGRID) [PMID 25959826, 33957083]; DNAJB14 (BioGRID) [PMID 21832049]; DNAJB6 (BioGRID) [PMID 21832049]; DNAJB7 (BioGRID) [PMID 21244100]; DNAJB9 (IntAct/BioGRID) [PMID 28514442, 33961781]; DNAJC12 (BioGRID) [PMID 21832049]; DNAJC19 (BioGRID) [PMID 21832049]; DNAJC25 (BioGRID) [PMID 33957083]; DNAJC30 (BioGRID) [PMID 21244100, 33957083]; DNAJC4 (BioGRID) [PMID 21832049]; DNAJC8 (BioGRID) [PMID 21832049]; DNALI1 (IntAct/BioGRID) [PMID 21832049, 32814053]; DNM1 (IntAct/BioGRID/HPRD) [PMID 16049941]; DNM2 (BioGRID) [PMID 21244100, 21832049]; DOCK7 (IntAct) [PMID 30664241].
APP interacts with DPCD (BioGRID) [PMID 21832049]; DPM1 (IntAct) [PMID 30664241]; DPP3 (BioGRID) [PMID 21832049]; DPP4 (BioGRID) [PMID 34709727]; DPP7 (IntAct) [PMID 30664241]; DPY19L2P1 (BioGRID) [PMID 21244100, 21832049]; DPY19L2P4 (BioGRID) [PMID 21832049]; DR1 (IntAct) [PMID 32814053]; DRAM1 (BioGRID) [PMID 21832049]; DRAP1 (BioGRID) [PMID 21832049]; DRD4 (IntAct) [PMID 32814053]; DSCR9 (BioGRID) [PMID 21832049]; DSN1 (BioGRID) [PMID 21832049]; DTD2 (BioGRID) [PMID 21832049]; DTWD1 (BioGRID) [PMID 21832049]; DUS3L (BioGRID) [PMID 21832049]; DUSP12 (BioGRID) [PMID 21832049]; DUSP21 (BioGRID) [PMID 21832049]; DUSP3 (BioGRID) [PMID 21832049]; DUSP4 (BioGRID) [PMID 21832049]; DUSP6 (IntAct) [PMID 32814053]; DVL3 (IntAct) [PMID 32814053]; DYNC1I1 (IntAct) [PMID 32814053]; DYNC1I2 (IntAct) [PMID 30664241]; DYNC1LI2 (BioGRID) [PMID 21832049].